CEP-11981
Homo sapiens, DGIdb

Targets (18):
- KDR (kinase insert domain receptor): inhibitor; ChEMBL, GuideToPharmacology, TTD
- BLK (BLK proto-oncogene, Src family tyrosine kinase): inhibitor; GuideToPharmacology
- STK3 (serine/threonine kinase 3): inhibitor; GuideToPharmacology
- FLT4 (fms related receptor tyrosine kinase 4): inhibitor; ChEMBL
- GSK3B (glycogen synthase kinase 3 beta): DTC
- RET (ret proto-oncogene): inhibitor; GuideToPharmacology
- MAP3K7 (mitogen-activated protein kinase kinase kinase 7): inhibitor; GuideToPharmacology
- EGFR (epidermal growth factor receptor): DTC
- MET (MET proto-oncogene, receptor tyrosine kinase): DTC
- FLT1 (fms related receptor tyrosine kinase 1): inhibitor; ChEMBL, GuideToPharmacology, TTD
- NTRK1 (neurotrophic receptor tyrosine kinase 1): inhibitor; GuideToPharmacology
- JAK2 (Janus kinase 2): DTC
- NTRK2 (neurotrophic receptor tyrosine kinase 2): inhibitor; GuideToPharmacology
- ABL1 (ABL proto-oncogene 1, non-receptor tyrosine kinase): DTC
- AKT1 (AKT serine/threonine kinase 1): DTC
- FGFR1 (fibroblast growth factor receptor 1): inhibitor; GuideToPharmacology
- FCGR1A (Fc gamma receptor Ia): DTC
- TEK (TEK receptor tyrosine kinase): inhibitor; ChEMBL, GuideToPharmacology, TTD
